nucleosome mobilization (GO:0042766)
Saccharomyces cerevisiae, YeastEnrichr library GO Biological Process 2018

Set type: genes annotated to a Gene Ontology biological process

Genes (12):
- ARP9 (Arp9p)
- ARP7 (Arp7p)
- IES1 (Ies1p)
- CHD1 (chromatin-remodeling ATPase CHD1)
- FUN30 (DNA-dependent ATPase FUN30)
- TAF14 (TATA-binding protein-associated factor TAF14)
- DPB4 (DNA polymerase epsilon noncatalytic subunit)
- SNF2 (SWI/SNF catalytic subunit SNF2)
- IES3 (Ies3p)
- ARP5 (actin-related protein ARP5)
- INO80 (chromatin-remodeling ATPase INO80)
- NHP10 (Nhp10p)
